# mesodermal cell fate commitment

Organism: Danio rerio
Source: Gene Ontology annotations
Aspect: biological process
Evidence codes: IGI genetic interaction

The cell differentiation process that results in commitment of a cell to become part of the mesoderm.

Genes annotated directly (1):
- wnt8a (wingless-type MMTV integration site family, member 8a): acts upstream of or within, IGI with ZFIN:ZDB-GENO-980202-1488, ZFIN:ZDB-MRPHLNO-060130-10, ZFIN:ZDB-MRPHLNO-060130-7, ZFIN:ZDB-MRPHLNO-060130-8 PMID:16216234

Further genes annotated to more specific terms (4):
foxh1, smad2, smad4a, vsx1

Identifier: GO:0001710
Synonyms: mesoderm cell fate commitment
Parent terms: is a cell fate commitment involved in formation of primary germ layer; part of mesodermal cell differentiation
Child terms with annotated genes: mesodermal cell fate specification (4); axial mesodermal cell fate commitment (1); paraxial mesodermal cell fate commitment (1)
